# teres major

Organism: Mus musculus
Source: Alliance of Genome Resources curated wild-type expression
Aspect: anatomical structure

Genes expressed here (2):
- Pygm (muscle glycogen phosphorylase): (TS23, RNA in situ) PMID:21267068
- Tmem14c (transmembrane protein 14C): (TS23, RNA in situ) PMID:21267068

Identifier: EMAPA:19110
Parent terms: is a teres muscle
